Organism: Homo sapiens
Source: miEAA, NPInter mature

microRNAs (13):
hsa-miR-1827, hsa-miR-1913, hsa-miR-214-3p, hsa-miR-31-3p, hsa-miR-3120-3p, hsa-miR-324-3p, hsa-miR-495-3p, hsa-miR-518c-3p, hsa-miR-586, hsa-miR-612, hsa-miR-657, hsa-miR-761, hsa-miR-940

microRNA set: IFT46
